Disease: immunodeficiency 66
Species: Drosophila melanogaster
Database: Alliance of Genome Resources disease annotations
Description: A primary immunodeficiency disease characterized by onset in infancy of recurrent bacterial infections and defective immune cell migration and chemotaxis primarily in neutrophils although other cell types may also be affected that has material basis in homozygous or compound heterozygous mutation in the MKL1 gene on chromosome 22q13.1-q13.2.
Identifier: DOID:0111998
Synonyms: IMD66; MRTFA-RELATED CONDITION
Parent terms: is a autosomal recessive disease; is a primary immunodeficiency disease
Evidence codes: IEA electronic annotation

Associated genes (1):
- Mrtf (Myocardin-related transcription factor): implicated via orthology, IEA based on MRTFA (Hsa)
